Gene list: Lemierre syndrome
Species: Homo sapiens
Database: Enrichr library Rare Diseases AutoRIF ARCHS4 Predictions
Set type: genes associated with a disease
Resource: https://amp.pharm.mssm.edu/geneshot/

Genes (200):
ABCA7, ABTB1, ACIN1, ADAM8, ADCY7, ADGRE5, AKNA, ANAPC2, AP5B1, APOBR, ARAP1, ARHGAP27, ARHGAP30, ARHGAP4, ARHGAP45, ARHGAP9, ARHGEF1, ARHGEF18, ARHGEF2, ARRB2, ATG16L2, ATG2A, ATP2A3, ATXN2L, ATXN7L3,
BAG6, BTBD2, C11orf21, CABIN1, CCDC88B, CIC, CLASRP, CORO1A, CSF2RB, CSK, CSNK1G2, CTDSP1, CYTH1, DCAF15, DENND4B, DGKZ, DIAPH1, DNM2, DOCK2, DOK3, EFHD2, EHBP1L1, ELF4, EML3, ENGASE,
FAM53B, FBRS, FCN1, FGD3, FGR, FKBP8, FLOT2, FMNL1, FOXO4, FPR1, FRAT1, FURIN, GAK, GMIP, GNAI2, GPSM3, GRK2, GRK6, HCLS1, HDAC7, HIRA, HLA-E, HNRNPUL1, ICAM3, IL17RA,
IQSEC1, ISY1-RAB43, KCNAB2, KDM2A, KDM5C, KLF13, LDB1, LENG8, LILRA1, LILRA2, LILRB3, LRCH4, LRG1, LRRC25, MAN2A2, MAN2C1, MAP3K3, MAPK8IP3, MCL1, MED25, MEF2D, MINK1, MLLT6, MYO1F, MYO1G,
MYO9B, NADK, NBEAL2, NCF1B, NCF4, NCKAP1L, NDOR1, NEURL4, NFAM1, NLRP1, NOP53, NRROS, NUP210, OGFR, PACS1, PARVG, PBX2, PI4KA, PIK3CD, PKN1, PLCB2, PPM1F, PPM1M, PPP1R12C, PPP1R9B,
PPP6R1, PPP6R2, PRKCB, PRMT2IP, PRRC2A, PSTPIP1, PTK2B, PTPN6, R3HDM4, RARA, RASAL3, RASGRP2, RASGRP4, RASSF5, RELT, REXO1, RGS14, RIN3, RNF166, RNF44, RPS6KA1, RXRA, SBF1, SELPLG, SEPTIN9,
SF1, SH3BP1, SHKBP1, SIPA1, SIRPB1, SLC12A9, SMAP2, SMG5, SNRNP70, SPI1, SRRM2, STAT5B, STAT6, STK40, STXBP2, SUN2, SUPT6H, SYMPK, TAOK2, TCIRG1, TGFB1, THEMIS2, TLE5, TLN1, TMC6,
TMEM259, TMEM63A, TNK2, TRAPPC10, TRAPPC14, TSC22D4, TYK2, U2AF2, UBR4, UBTF, UNC13D, UPF1, USF2, USP19, VASP, VSIR, WAS, WDR81, WDTC1, XAB2, XPO6, YPEL3, ZDHHC18, ZNF592, ZNF865
